Organism: Rattus norvegicus
Source: miEAA, GO Annotations indirect mature

microRNAs (1):
rno-miR-1-3p

microRNA set: positive regulation of cell communication by chemical coupling (GO:0010652)
